Phenotype: normal nuclear pore localization
Species: Schizosaccharomyces pombe
Database: PomBase single-locus phenotype annotations
Description: A localization phenotype observed in the vegetative growth phase of the life cycle in which nuclear pore localization is normal (i.e. indistinguishable from wild type), resulting in a normal spatial arrangement of nuclear pores within the nuclear envelope.
Identifier: FYPO:0000771
Synonyms: normal NPC localization; normal nuclear pore complex localization; normal nuclear pore distribution; normal nuclear pore localisation; normal nuclear pore localization during vegetative growth
Parent terms: is a normal protein localization during vegetative growth
Child terms with annotated genes: normal nuclear pore localization during mitotic interphase (1)

Genes whose perturbation gives this phenotype (7):
- amo1 (nuclear rim protein Amo1): amo1delta (deletion, microscopy) PMID:15797925
- brr6 (nuclear envelope protein Brr6/Brl1): brr6.ts8 (amino_acid_mutation, Not assayed or wild type, microscopy) PMID:22042620
- lem2 (LEM domain nuclear inner membrane protein Heh1/Lem2): lem2+ (wild_type, Overexpression, microscopy) PMID:22540024
- man1 (LEM domain-containing protein Man1): man1+ (wild_type, Overexpression, microscopy) PMID:22540024
- npp106 (nucleoporin Npp106): npp106-1 (unknown, Not assayed or wild type, microscopy) PMID:9372936; npp106delta (deletion, microscopy) PMID:9372936
- nup85 (nucleoporin Nup85): ptr5-1 (amino_acid_mutation, microscopy) PMID:22240020
- rae1 (nucleoporin Rae1): rae1-167 (unknown, Not assayed or wild type, microscopy) PMID:9372936; rae1+ (wild_type, Knockdown, microscopy) PMID:9301023

Further genes annotated to more specific terms (1):
tts1
